Organism: Canis lupus familiaris
Source: Gene Ontology annotations
Aspect: molecular function
Evidence codes: IEA electronic annotation

Genes annotated directly (3):
- ACSL5 (acyl-CoA synthetase long chain family member 5): enables, IEA
- SLC27A1 (solute carrier family 27 member 1): enables, IEA
- SLC27A4 (solute carrier family 27 member 4): enables, IEA

GO term: oleoyl-CoA ligase activity
Catalysis of the reaction: ATP + oleic acid + CoA = AMP + diphosphate + oleoyl-CoA.
Identifier: GO:0090434
Synonyms: oleoyl-CoA synthetase activity
Parent terms: is a long-chain fatty acid-CoA ligase activity
